Compound: L-741,626
Species: Homo sapiens
Database: DSigDB
Evidence: ChEMBL activity

Targets (6):
- CYP1A2 (cytochrome P450 family 1 subfamily A member 2): AC50 31622.8 nM
- CYP2D6 (cytochrome P450 family 2 subfamily D member 6 (gene/pseudogene)): Potency 316.2 nM; AC50 316.23 nM
- CYP3A4 (cytochrome P450 family 3 subfamily A member 4): Potency 2511.9 nM
- DRD1 (dopamine receptor D1): Potency 6309.6 nM
- MTOR (mechanistic target of rapamycin kinase): Potency 2328.1 nM
- THPO (thrombopoietin): Potency 10000.0 nM
